enlarged testis
Mus musculus (genes given as human orthologs), Harmonizome dataset MPO Gene-Phenotype Associations

Link: http://www.informatics.jax.org/searches/Phat.cgi?id=MP:0001148
Set type: phenotype
Association: gene-phenotype associations from phenotyping studies of knockout mice
Measurement: association by various assays depending on phenotype

Genes (59):
TBC1D4, PLCB1, CYP19A1, LHCGR, VDR, CDKN1B, AMHR2, PATZ1, E2F6, WWOX, SLC14A2, DMRT1, CLCN2, GSTK1, CHST8, BCL2L2, NR0B1, CDK4, ING2, CNOT7, LASP1, KIF18A, SIX5, NR5A1, FMR1,
PTDSS2, SLC14A1, ADGRG2, NOS2, MEN1, SPTBN1, STAR, TAF4B, KITLG, FANCG, ASPM, DHH, AMH, CDKN2C, SULT1E1, INHA, CPAP, AQP8, KDM4D, EGR4, FANCM, LGR4, ZBTB16, BMP8B, AR,
SAFB, KIT, DKKL1, TIMP1, XPA, CSF1, MYO6, MAP7, FANCA
